Organism: Homo sapiens
Source: miEAA, miRWalk GO mature

microRNAs (15):
hsa-let-7a-5p, hsa-miR-124-3p, hsa-miR-125b-5p, hsa-miR-1260b, hsa-miR-1301-3p, hsa-miR-186-5p, hsa-miR-28-5p, hsa-miR-29a-3p, hsa-miR-324-3p, hsa-miR-335-5p, hsa-miR-33a-5p, hsa-miR-361-5p, hsa-miR-421, hsa-miR-652-3p, hsa-miR-92a-3p

microRNA set: GO0045078 positive regulation of interferon gamma biosynthetic process
